Set: ommochrome biosynthetic process (GO:0006727)
Species: Caenorhabditis elegans
Database: WormEnrichr library Coexpression Predicted GO Biological Process 2018
Set type: genes predicted for the term from their co-expression with genes already linked to it

Genes (200):
B0524.2, C18H7.4, sulp-6, Y92H12A.2, C55B7.10, acl-13, hecw-1, ZK354.6, ZK507.3, C34B2.3, wht-4, F41G3.5, abt-6, F59A6.4, K06H7.8, ttbk-8.1, Y65B4A.9, T06C10.3, kin-26, spe-21, F38E1.3, F57B9.8, ZK945.8, ncr-2, ant-1.3,
cbs-2, D2024.1, tag-191, wht-5, gsp-4, F26A1.4, C50F4.10, abt-1, dhhc-12, T19D12.5, ttbk-2.2, cnnm-5, ant-1.4, hsp-4, T05F1.8, C08F8.6, mib-1, ZC581.7, cyc-2.2, T05C12.1, snf-10, H05L14.1, elo-8, T11F8.4, cpb-2,
tag-344, C55C3.4, Y52D5A.2, spe-8, mps-3, C28A5.6, spe-10, C05C12.1, catp-4, scrm-6, spe-17, C06A8.6, snf-5, frk-1, F23C8.7, clp-6, spe-6, spe-19, glna-3, immt-2, tat-3, cnnm-4, Y43C5B.2, ttbk-8.2, Y71G12B.27,
snf-2, C49C8.1, C02G6.2, Y106G6D.4, snf-9, B0218.5, alg-3, ect-2, ZK666.8, K11C4.1, spe-12, C14A4.13, M7.7, ZC581.2, T05A7.6, F26A1.3, kin-5, F23C8.8, abt-5, twk-37, alg-4, C33F10.12, snf-7, cpb-1, Y47G6A.13,
Y69E1A.3, Y106G6E.1, spe-41, wht-8, fer-1, C56G2.5, C03C10.2, K07A3.3, Y39G8C.2, F32B4.2, wht-6, cdc-25.4, anp-1, ttbk-2.1, F35C11.3, ZK1251.3, T21G5.1, gskl-2, dot-1.3, C27A7.5, kin-35, W02B12.12, ZK970.8, R11E3.1, ZK507.1,
fis-1, his-70, F26E4.5, W06F12.3, F21F3.2, B0207.7, C27D6.11, T25B9.5, C10G11.8, ZK354.2, C27D8.1, F56F4.3, K09B11.5, Y116A8C.24, F37A4.5, C56A3.8, gcy-2, R10D12.10, kin-24, msp-38, R05H5.4, fog-3, T09B4.7, kmo-2, hcp-2,
uggt-2, clp-3, elo-7, W01B6.5, F33D11.7, R13H9.6, pck-3, spe-15, spe-4, T15B12.2, C35E7.10, tag-314, F59A3.8, K09E4.1, marc-2, C09D4.3, C14C10.1, ZK622.1, T25B9.4, spe-55, Y71F9AL.2, spe-5, rpn-6.2, kin-21, F25F2.1,
W03G9.5, F22B3.8, C25A8.5, Y38H8A.4, W03A5.1, scrm-5, scrm-7, Y69F12A.1, rnh-1.1, D2045.5, acdh-8, cyn-2, scrm-8, marc-1, M05D6.1, C28F5.4, F36H12.9, F53C3.1, ZK596.2, glo-4, msp-77, gsp-3, nkb-2, cysl-4, nape-2
